# ZNF345 (zinc finger protein 345)

Organism: Homo sapiens
Source: ChEA3, ARCHS4 co-expression library
Content: the 300 genes whose expression follows the factor's most closely across public RNA-seq samples

Co-expressed genes (300):
FAM221A, TSLIG3C, ZNF793, CA5A, ZNF713, AP4S1, OLA1P3, NPFFR1, ZBTB8B, TCF23, TRIM73, IZUMO2, KIR3DX1, PKD1L2, ZNF665, ZNF774, HCAR1, ZNF556, OR7D2, CCDC122, ZNF891, TMEM105, LRRC57, TMEM266, MOGAT3,
MORN3, BNIP3P28, ATP1A4, GTF2IRD2, U2AF2, MTND3P3, MCF2L2, BCL2L15, RHBG, WTIP, GANAB, TLCD2, ZNF506, NMTRS-TGA3-1, IGHD1-1, IGHD1-14, IGHD1-20, IGHD1-26, IGHD1-7, IGHD1OR15-1A, IGHD1OR15-1B, IGHD2-21, IGHD4-11, IGHD4-17, IGHD4-23,
IGHD4-4, IGHD4OR15-4A, IGHD4OR15-4B, IGHD5-12, IGHD5-18, IGHD5-24, IGHD5-5, IGHD5OR15-5A, IGHD5OR15-5B, IGHD6-13, IGHD6-19, IGHD6-25, IGHD6-6, IGHD7-27, IGHVIII-22-2, TRBD1, TRDD1, TRDD2, TRDD3, TRIM60P10Y, HDGF, ELOCP4, IGHD3OR15-3A, IGHD3OR15-3B, KIF6,
ELOCP13, SLC25A45, TSPY21P, KRTAP5-14P, NFE2L1, ZBTB8A, YWHAEP2, LHFPL5, ZNF716, NUGGC, NACC1, BCAS4, TSPY16P, PDE4C, SLC26A8, IGHD2OR15-2A, IGHD2OR15-2B, MPV17L, PCDHA9, ELOCP9, F2RL3, PCDHA4, GTF2IP7, ADGRD2, UPF1,
LRRC59, ZNF674, RAD23B, RPS6KA5, SPATA6L, ZNF382, CDY8P, PPP5D1P, GLB1L3, ATXN7L3, CATIP, ARF3, NOP9, ASPA, OCEL1, ZNF99, CFAP74, HINFP, CATSPERG, APH1A, ZNF829, ZDHHC15, HYKK, HTN1, MTND3P20,
PRR19, ZNF554, SLC14A2, TRAF7, CA5B, FBXO48, C5AR2, BLTP2, TSPAN10, TCEANC2, SLC35E3, PLEKHD1, RBM22P2, GALR1, MOGS, PCDHB1, ZNF726, ZNF850, TERB1, CNR2, PRPF19, CYP3A43, NMNAT1, PDZD7, GNB1,
MRPS17P1, HDLBP, TAOK2, SMG5, GABPB2, FAM227A, LINC02210, ACBD7, TMEM213, RNFT2, FOXL2NB, LRRC74B, PSPN, SZRD1, SH2D3A, CFAP92, NELFB, FAM153CP, FAM228B, ACOT11, ZBTB25, TMEM212, ABCA9, FAM168B, DAPK2,
ISY1-RAB43, IGKV2D-36, USHBP1, CABP4, HELB, HNRNPL, CYP27C1, PTGES3L, ZNF396, KDM5C, BAG6, SEC61A1, DAND5, GYG2P1, USP5, MTND4P30, PRRC2A, IDO2, PLA2G4C, FER1L5, CHMP4B, ABHD1, AMD1P4, CCDC27, CENPB,
FAM120A, ELOCP10, ELOCP34, SCLY, LRRC36, TMC2, CCDC30, ZDHHC5, SLC52A1, INPPL1, ZNF273, CDC42BPB, INO80C, PRKCSH, ZNF320, ZNF383, CCDC169, ZNF568, MAS1, EIF4G1, WHAMMP3, CFAP69, P4HB, AKT1, PKD2L2,
SLFN12L, ZNF785, RAB35, CAPNS1, MINK1, ZNF431, OR5B19P, CEACAM22P, MGAT4B, MPLKIP, NXNL2, ZNF969P, ACTG1P9, EEF2, TRIM28, SPIRE2, GCN1, ZNF8, TRIM72, CRIPTOP1, KCTD19, HNRNPA1P54, GEMIN6, ZNF490, SDF4,
OPRD1, WDR1, TPTE2P2, TMEM192, PTGR2, PDCD6IPP2, CYB5R5, PCDHGA6, CYP2G2P, TOGARAM2, BRK1P2, ZNF626, LONRF2P2, ASB3, PKM, ASB18, YBX1, NUCB1, CYP1A2, USP9YP24, PXMP4, RILPL1, ACOXL, IPO7, CLN3,
P2RX5-TAX1BP3, FLII, INTS1, ELOCP33, PAAF1, HERC2P8, HERC2P5, PTPA, XPNPEP3, SND1, ZNF843, EFCAB6, ZNF26, EFCAB12, TCAF2, KCNV1, MFN2, AGO3, CCDC200, DNAJC5, MTFMT, UQCRHL, DMAC2L, KCNG4, POU5F2
